# Absent middle phalanx of the 3rd toe

Organism: Homo sapiens
Source: Human Phenotype Ontology gene annotations

Developmental aplasia of the middle phalanx of third toe.

Genes with this phenotype in their diseases (2):
- EOGT (EGF domain specific O-linked N-acetylglucosamine transferase): Adams-Oliver syndrome 4 (OMIM:615297, 1/5)
- HOXD13 (homeobox D13): syndactyly type 5 (OMIM:186300, 13/13)

Identifier: HP:0100381
Synonyms: Absent middle bone of the 3rd toe; Absent middle phalanx of the third toe; Aplasia of the middle phalanx of the 3rd toe
Parent terms: is a Aplasia of the phalanges of the 3rd toe; is a Aplasia/Hypoplasia of the middle phalanx of the 3rd toe; is a Aplasia of the middle phalanges of the toes
